Organism: Canis lupus familiaris
Source: Gene Ontology annotations
Aspect: biological process
Evidence codes: IBA biological aspect of ancestor; IEA electronic annotation

Genes annotated directly (3):
- FADD (Fas associated via death domain): involved in, IEA
- LOC100688321 (tumor necrosis factor receptor superfamily member 26-like): involved in, IBA; IEA
- ZDHHC3 (zinc finger DHHC-type palmitoyltransferase 3): involved in, IEA

GO term: TRAIL-activated apoptotic signaling pathway
An extrinsic apoptotic signaling pathway initiated by the binding of the ligand TRAIL (tumor necrosis factor-related apoptosis-inducing ligand) to a death receptor on the cell surface.
Identifier: GO:0036462
Synonyms: TRAIL-activated extrinsic apoptotic signaling pathway; TRAIL-induced apoptotic signaling pathway; tumor necrosis factor-related apoptosis-inducing ligand apoptotic signaling pathway
Parent terms: is a extrinsic apoptotic signaling pathway via death domain receptors
